# HT

Organism: Homo sapiens
Source: Enrichr library DepMap CRISPR GeneDependency CellLines 2023
Set type: genes whose CRISPR knockout reduces the fitness of a cancer cell line
Resource: https://depmap.org/

Genes (688):
AARS2, ACAD9, ACSL3, ACSL4, ACTL8, ADAT3, ADIPOR2, ADSS2, AFF3, AIFM1, AK2, AKT2, ALAD, ALAS1, ALDOC, AMBRA1, ANAPC13, ANAPC7, ANKRD65, APOC3, ARF6, ARHGAP1, ARID2, ARID5A, ARL10,
ARMC6, ATIC, ATP1B3, ATP2B1, ATP5MC1, ATP5ME, ATP5MG, ATP5PF, ATP5PO, ATP6V0E1, ATXN2L, AURKAIP1, B3GNT2, B4GALT3, BAP1, BCL6, BCS1L, BECN1, BICRAL, BLM, BLTP1, BOD1L1, BPNT1, BRCA2, BRD2,
BRPF1, BTAF1, C17orf58, C1QBP, C1QTNF4, CA5A, CACYBP, CAMLG, CAND1, CARM1, CARS2, CBLL1, CCDC12, CCDC144A, CCDC22, CCDC32, CCDC47, CCDC93, CCND3, CCNT1, CD2BP2, CDC25A, CDCA3, CDK6, CDS2,
CENPX, CEP43, CEPT1, CHCHD3, CHD8, CHKA, CHM, CHTF18, CHTF8, CIAO2A, CIRSR, CIT, CLCC1, CLK2, CLPB, CLUH, CMC1, CNN2, CNOT11, COA3, COA5, COA6, COA7, COASY, COG2,
COG4, COG7, COQ7, COX10, COX11, COX14, COX15, COX18, COX19, COX4I1, COX5B, COX6B1, COX6C, COX8A, COXFA4, CPAMD8, CPOX, CRACDL, CRYGD, CSDE1, CSK, CTDNEP1, CWH43, CYB561, CYB561A3,
CYB5B, CYC1, CYP2A13, DARS2, DCAF15, DCPS, DCTN1, DDX1, DDX28, DDX39A, DGKZ, DHX30, DICER1, DIDO1, DLD, DLST, DMAC1, DNAJB12, DND1, DNLZ, DOLK, DOT1L, DPPA2, DPY19L2, DPY30,
DRAP1, DROSHA, DSCC1, EARS2, EBF1, EED, EGLN2, EIF4EBP2, ELOA, ELOF1, EMC1, EMC2, EMC4, EMC6, EML6, EP300, EPC1, ERAL1, EZH2, FAF2, FAHD2A, FAM50A, FANCM, FARS2, FASTKD4,
FASTKD5, FBLIM1, FBXO11, FCHO1, FIS1, FLII, FLVCR1, FNIP1, FOLH1, FOXRED1, FPGS, FRG2C, FUBP1, FZR1, GADD45GIP1, GALE, GAPVD1, GART, GATB, GATC, GCSH, GEN1, GFM1, GGNBP2, GLRX5,
GLS, GMNN, GNG5, GOLGA8R, GPAT2, GPATCH1, GTF3C6, GTPBP10, GTPBP8, GTSE1, H2AC8, H2BC3, H3-3B, H3-4, HARS2, HAX1, HDAC7, HEATR3, HEMK2, HIGD2A, HIPK1, HMBS, HNRNPA1, HNRNPA1L2, HNRNPA2B1,
HNRNPF, HSD17B10, HSD17B12, HSF1, HSPB7, HTRA2, HTT, HUS1, IBA57, IDH3A, IGLON5, IKZF3, IMMT, IMPDH2, INPP4A, INTS10, INTS14, IPPK, IREB2, IRF8, ISCA1, ITPK1, ITSN2, JMJD6, KAT7,
KATNB1, KCNQ1, KCTD9, KDM8, KGD4, KIAA2013, KIF14, KIF18B, KIFBP, KMT2A, KMT5B, KPNA2, KRTAP10-9, KRTAP4-3, KRTAP5-1, KRTAP5-3, LAMTOR1, LAMTOR4, LARS2, LCMT1, LDLR, LDLRAP1, LENG1, LENG8, LIAS,
LIG1, LIG3, LIPT1, LLPH, LPCAT3, LRRC37A3, LSM12, LTAP1, MAGT1, MAN1A2, MAPKAP1, MARCHF5, MBNL1, MBTPS2, MCAT, MEAF6, MED10, MED15, MED19, MED24, MEF2B, MEN1, METTL1, METTL15, METTL17,
MGAT1, MGAT2, MICOS10, MICOS13, MIMS1, MIOS, MIPEP, MIX23, MKRN1, MMGT1, MRE11, MRM2, MRM3, MRPL11, MRPL12, MRPL13, MRPL14, MRPL15, MRPL16, MRPL17, MRPL18, MRPL19, MRPL2, MRPL20, MRPL23,
MRPL24, MRPL28, MRPL3, MRPL30, MRPL40, MRPL44, MRPL46, MRPL47, MRPL48, MRPL50, MRPL51, MRPL54, MRPL58, MRPL9, MRPS15, MRPS18B, MRPS18C, MRPS2, MRPS25, MRPS26, MRPS27, MRPS28, MRPS30, MRPS31, MRPS35,
MRPS6, MRPS7, MRPS9, MTCH2, MTERF3, MTERF4, MTF1, MTF2, MTFMT, MTG1, MTHFD1, MTIF2, MTIF3, MTO1, MTRF1L, MTRFR, MTX2, MUC20, NAA35, NAMPT, NCOA4, NCOR1, NDE1, NDUFA1, NDUFA10,
NDUFA13, NDUFA2, NDUFA6, NDUFA8, NDUFA9, NDUFAF3, NDUFAF4, NDUFB11, NDUFB2, NDUFB4, NDUFB5, NDUFB6, NDUFB8, NDUFC1, NDUFS1, NDUFS2, NDUFS3, NDUFV1, NDUFV2, NFE2L3, NFYA, NGRN, NISCH, NME2, NMNAT1,
NOA1, NPEPPS, NSUN3, NSUN4, NUP188, NUP58, NUTM2A, NXT1, OGA, OR10H1, OR2T2, OR4C46, OR4N2, OR5AU1, OST4, OTUD5, OXSM, PARL, PARS2, PAX5, PAXIP1, PBX2, PCYT2, PDCD5, PDCD6,
PDCD6IP, PDCL, PDCL3, PDE12, PDSS1, PDZK1, PEDS1, PET117, PEX1, PEX10, PEX12, PEX13, PEX14, PEX19, PEX26, PEX5, PEX6, PFAS, PFDN4, PHF12, PI4KB, PIAS1, PIK3CD, PIK3R4, PIM2,
PLEKHM1, PLG, PM20D1, PMM2, PMVK, PNKP, POGZ, POLG, POLG2, POLQ, POLR1G, POLR2M, POM121, POT1, POU2AF1, POU2AF2, PPA2, PPCDC, PPIH, PPME1, PPOX, PPP2R2A, PPP6C, PQBP1, PRAMEF18,
PRCC, PRDM10, PREPL, PRKACA, PRORP, PRPF39, PRUNE1, PSMF1, PTAR1, PTBP1, PTCD1, PTDSS1, PUS1, QRSL1, RAB10, RAB18, RAB35, RAB5C, RAB6A, RAB7A, RABIF, RALGAPA1, RALGAPB, RANBP1, RARS2,
RASGRP3, RBM15, RBM5, RBSN, RCC1L, REEP1, RELA, RER1, RETSAT, RFK, RGP1, RHBDF1, RHOA, RHOF, RICTOR, RMI2, RMND1, RNASEH2A, RNASEH2C, RNF40, RPIA, RPUSD3, RPUSD4, RRAGA, RRAGC,
RRP36, RTN4IP1, RTTN, SAMD4B, SAP130, SCAF1, SCAF4, SCG5, SCNM1, SCO1, SDHA, SDHAF2, SDHB, SELENOI, SEPHS2, SEPSECS, SEPTIN11, SETD2, SH3GL1, SIGLEC11, SKIC2, SLC20A1, SLC25A26, SLC25A38, SLC25A51,
SLC31A1, SLC38A1, SLC39A9, SLC3A2, SLC4A1AP, SLC4A7, SLC6A6, SLC71A2, SLC7A1, SLC7A5, SLX9, SMARCA4, SMARCD1, SMS, SNRPA, SP1, SPAG5, SPATA31A7, SPOCK2, SREBF1, SRM, SRPK1, SRRM2, SSBP1, STAG2,
STARD7, STIP1, STK11, STRIP1, STT3B, STX4, STXBP5, SUPT3H, SUPT7L, SURF1, SUZ12, SYNCRIP, SYNJ1, SYNPO2L, TACC3, TACO1, TADA1, TADA2A, TADA2B, TADA3, TAF13, TAF4, TAF5L, TAF6L, TAFAZZIN,
TBC1D20, TBL1XR1, TEDC1, TEDC2, TEFM, TEN1, TFB1M, THOC6, TIMMDC1, TK1, TKT, TMEM11, TMEM208, TMEM242, TMEM41B, TMSB10, TMX2, TOMM7, TOMM70, TOR2A, TPPP, TRIM61, TRIT1, TRMT10C, TRMT6,
TRMT61A, TRNAU1AP, TROAP, TRUB2, TSC1, TSC2, TSEN34, TSFM, TSLIG3A, TSPYL5, TTC7A, TUBA1A, TUBB2B, TUBE1, TWNK, TXN2, TXNDC9, TXNRD1, TYRO3, UAP1, UBAP2L, UBE2G2, UBE2J2, UBE2S, UBE2V1,
UBE3D, UBR5, UGP2, UNC50, UQCR10, UQCRB, UQCRQ, UROS, USP18, UTP14A, VCF2, VKORC1L1, VPS26A, VPS39, VPS45, VPS52, VPS54, VTI1B, WAC, WARS2, WASHC3, WASHC5, WDR62, WRAP53, XPO4,
XRCC1, XRCC2, YBEY, YME1L1, YTHDF2, ZFAND5, ZNF143, ZNF273, ZNF658, ZNF91, ZNHIT1, ZSWIM8, ZZZ3
